L-tyrosine catabolic process
Danio rerio, Gene Ontology annotations

The chemical reactions and pathways resulting in the breakdown of L-tyrosine.

Identifier: GO:0006572
Synonyms: tyrosine breakdown; tyrosine catabolism; tyrosine degradation
Parent terms: is a amino acid catabolic process; is a aromatic amino acid catabolic process; is a proteinogenic amino acid catabolic process
Aspect: biological process
Evidence codes: IBA biological aspect of ancestor; IEA electronic annotation; ISS sequence or structural similarity

Genes annotated directly (2):
- fah (fumarylacetoacetate hydrolase (fumarylacetoacetase)): involved in, IEA
- hpda (4-hydroxyphenylpyruvate dioxygenase a): involved in, ISS; IBA; IEA
